B3GNT3 (Homo sapiens): relations recorded in curated interaction databases

B3GNT3 interacts with ACSL1 (BioGRID) [PMID 33961781]; ADAM10 (BioGRID) [PMID 33961781]; AFG2A (BioGRID) [PMID 33961781]; AMIGO1 (IntAct/BioGRID) [PMID 26186194, 28514442]; ATP1A3 (BioGRID) [PMID 33961781]; B3GNT2 (BioGRID) [PMID 33961781]; C1QB (BioGRID) [PMID 33961781]; C6orf120 (IntAct/BioGRID) [PMID 26186194, 28514442, 33961781]; CANX (IntAct/BioGRID) [PMID 28514442, 33961781]; CD19 (IntAct/BioGRID) [PMID 26186194, 28514442, 33961781]; CHID1 (BioGRID) [PMID 33961781]; CHPF (BioGRID) [PMID 33961781]; CHPF2 (BioGRID) [PMID 33961781]; CLEC2B (BioGRID) [PMID 33961781]; CLGN (BioGRID) [PMID 33961781]; CLN6 (BioGRID) [PMID 33961781]; CLSTN3 (BioGRID) [PMID 33961781]; CNPY3 (BioGRID) [PMID 33961781]; COA7 (BioGRID) [PMID 33961781]; COQ8A (BioGRID) [PMID 33961781]; CRLF1 (BioGRID) [PMID 33961781]; CSGALNACT2 (BioGRID) [PMID 26186194]; DCAF11 (BioGRID) [PMID 33961781]; DCAF6 (BioGRID) [PMID 33961781]; DSTYK (BioGRID) [PMID 26186194].
B3GNT3 interacts with EGFR (BioGRID) [PMID 33961781]; ERGIC1 (BioGRID) [PMID 33961781]; ERLEC1 (BioGRID) [PMID 33961781]; FBXO2 (BioGRID) [PMID 33961781]; FBXO6 (BioGRID) [PMID 32409323]; FECH (BioGRID) [PMID 26186194]; FUT11 (BioGRID) [PMID 33961781]; GALNT1 (BioGRID) [PMID 33961781]; GALNT12 (IntAct/BioGRID) [PMID 26186194, 28514442]; GALNT7 (BioGRID) [PMID 26186194]; GHITM (BioGRID) [PMID 26186194]; GPAA1 (BioGRID) [PMID 33961781]; HFE (BioGRID) [PMID 33961781]; HLA-C (BioGRID) [PMID 33961781]; HLA-G (BioGRID) [PMID 33961781]; HS6ST1 (IntAct/BioGRID) [PMID 26186194, 28514442, 33961781]; HSPA5 (BioGRID) [PMID 33961781]; HYAL2 (BioGRID) [PMID 33961781]; IRAK1 (BioGRID) [PMID 33961781]; ITGAV (BioGRID) [PMID 33961781]; LMAN2 (BioGRID) [PMID 33961781]; LRFN3 (BioGRID) [PMID 26186194]; MBOAT7 (IntAct/BioGRID) [PMID 26186194, 28514442]; MYO19 (BioGRID) [PMID 33961781]; NGLY1 (BioGRID) [PMID 33961781].
B3GNT3 interacts with NOMO1 (BioGRID) [PMID 33961781]; NRG1 (BioGRID) [PMID 33961781]; OS9 (BioGRID) [PMID 33961781]; PCYOX1L (BioGRID) [PMID 33961781]; PDGFRA (BioGRID) [PMID 33961781]; PDIA4 (BioGRID) [PMID 33961781]; PGRMC1 (IntAct/BioGRID) [PMID 28514442, 33961781]; PGRMC2 (BioGRID) [PMID 33961781]; PIGK (BioGRID) [PMID 26186194]; PIGS (BioGRID) [PMID 33961781]; PIGU (BioGRID) [PMID 26186194]; POGLUT2 (BioGRID) [PMID 26186194, 33961781]; PON2 (BioGRID) [PMID 33961781]; PRPS1L1 (BioGRID) [PMID 33961781]; PTDSS2 (BioGRID) [PMID 33961781]; RMDN3 (BioGRID) [PMID 33961781]; SDF2L1 (BioGRID) [PMID 33961781]; SELENON (BioGRID) [PMID 26186194, 33961781]; SFTPC (BioGRID) [PMID 33961781]; SLC30A5 (IntAct/BioGRID) [PMID 26186194, 28514442, 33961781]; SLC30A6 (IntAct/BioGRID) [PMID 26186194, 28514442, 33961781]; SLC30A7 (BioGRID) [PMID 26186194, 33961781]; SLURP1 (BioGRID) [PMID 33961781]; SPG7 (BioGRID) [PMID 33961781]; SUMF1 (BioGRID) [PMID 33961781].
B3GNT3 interacts with TAP1 (BioGRID) [PMID 33961781]; TAP2 (BioGRID) [PMID 33961781]; TMEM131 (BioGRID) [PMID 33961781]; TMEM132A (BioGRID) [PMID 33961781]; TMEM201 (BioGRID) [PMID 33961781]; TUBA1A (BioGRID) [PMID 33961781]; TUBB8 (BioGRID) [PMID 26186194, 33961781]; ZNG1A (BioGRID) [PMID 33961781].